Organism: Drosophila melanogaster
Source: FlyEnrichr library GO Biological Process 2018
Set type: genes annotated to a Gene Ontology biological process

Genes (10):
alien Cdk1 CSN1b CSN3 CSN5 CSN7 Iml1 Lis-1 Myt1 mTor

Set: germarium-derived cystoblast division (GO:0048142)
